# MN-60

Organism: Homo sapiens
Source: Harmonizome dataset GDSC Cell Line Gene Expression Profiles
Set type: cell line
Association: gene-cell line associations by differential expression of gene across cell lines
Measurement: gene expression by microarray

disease: leukemia, B cell (Cell Line Ontology, CLO_0007808)

High expression (218):
IGLV6-57, ALDH5A1, GRAP, USP6NL, PARP1, ACADM, BIK, SHOC2, PNOC, SMARCA5, TCL1B, TRANK1, PRDM10, TMEM131L, CD72, KIAA1654, TFDP1, PRDM2, KCNN3, DYM, FADS3, GON4L, PLCL2, PPP2R5C, UPF3A,
ZCCHC10, MTMR1, UBE2G1, FKSG49, HNRNPR, ARHGEF26, TERT, PCF11, RGS13, TULP1, POU3F3, PRO2964, PAPOLB, APBB1IP, RGS2, ELAVL1, POM121, SYNE1, ACYP2, SERPINB9, RFC3, TSGA10, RCBTB1, KLRC4, GPR18,
NEIL1, POLH, EIF3F, BTG2, ARHGEF7, TCL1A, SLBP, SH3TC1, CNR1, XPNPEP1, BACH2, CTCF, HLA-DMB, CDADC1, SRSF2, IRF8, LAX1, HAPLN2, HNRNPD, IGL, GGA2, DAXX, MRPS27, STAP1, IFNA7,
MS4A5, IFNA8, SCAF4, OTOF, BCAS4, SMARCB1, POLR2D, FCRL2, ESR2, LILRB2, ELL3, SPIB, FGD2, NAG18, CXCR5, EPM2A, MGAT3, EAF2, KIAA0040, POLR3B, PRKCE, KLRK1, EDDM3A, PPP2R3B, FOXO1,
FCMR, RPL7A, ALOX5, RBM38, GTF3A, AICDA, IL21, TBC1D1, ITGAE, VPREB1, SERHL, TSPAN14, CD79B, DOK3, H2AC13, RAG1, PDCD4, LBR, MACO1, RALGPS2, EVX1, PYHIN1, RGS16, ELF1, SEMA4A,
CCL4, DCHS2, PDE12, SERHL2, TOP2B, MYH11, TSEN2, POLE3, ALOX5AP, NEUROG1, EPS15P1, RPS27A, METTL16, E2F5, LHPP, SHOX, TIGD6, RFX5, KCNJ1, BCL2L11, BTK, ORAI2, FAABTP, H1-6, PRKAR2B,
OGG1, RHBDD3, TATDN2, CYRIB, CD84, MAG, EHMT1, DNMT1, MDM2, FXN, PRRC2C, IGHD, OXNAD1, RAG2, OMG, POU2AF1, TTN, MATR3, ZHX2, PARN, CCDC88A, ANP32E, MEF2B, BICD2, SS18L2,
BCL7A, GPR75, IGHM, TRIM38, HNRNPM, AKR1D1, BLNK, FLI1, PPP1R16B, CYSLTR1, LSM14A, QRICH1, CD86, SMAD1, LY9, FOXL1, PTPN18, SULT2A1, ENTPD2, ADGRD2, DMD, ORC6, P2RX5, SLTM, CKAP2,
H3C2, PRDM9, CYBB, VNN2, GPR135, TACC3, CMTM8, ABCA6, SFPQ, TCF3, RPS5, HLA-DMA, GPER1, CD52, IRAG2, CENPC, N4BP3, NUCLEOLIN

Low expression (190):
MKS1 DLG5 ACTN1 AAK1 TSPAN9 GOLM1 SCML1 ZNF205 RRAS ZNF74 SUB1 ACADSB FHIP2B TANC2 ZNF446 MYO6 THAP3 GPR107 SEC11A BCAP31 BTNL3 EEF1AKMT3 SQOR FZD1 PIGK
LEPR PLS3 ELL2 ZNF467 TOM1L1 DNAJC1 ZYX TMEM45A EPB41L4B DMXL2 GNG12 LZTS3 IRX5 TP53I11 AGAP1 FKBP2 LMAN2 GLYAT ZNF358 GLRB PIMREG DNAJB1 NDFIP1 WFDC2 CTNNA2
DPY19L1P1 DUSP3 SGK2 HEXB MBOAT7 RHOBTB3 HRH4 CAMK2N1 RAB23 PDSS2 CD151 CRAT ERCC6 TK2 JUN HYAL2 CTSB NFIC PDXK ZNF223 POR CLSTN3 NDST1 NOVA1 SRC
NR1H3 SYNJ2BP AHNAK PURG LGR4 FLRT2 DPY19L4 KDSR GULP1 MICALL2 CNTNAP3B RAVER2 IBTK BHLHE40 LRPAP1 ADAM15 ACOT9 HIBADH PDGFA CLPB AP3M2 MCOLN1 SH2D4A KIFC3 TYRO3
KDELR1 DENND2B NOMO2 RIC8B ENO2 CFLAR MAGED2 ACVR1 CPD RPN1 CNN3 DYNC1LI2 ZMYND11 FKBP9 ASIC1 IL11 CCPG1 RNF11 KAZALD1 ATN1 CRY1 FGFR4 MMP15 TNFRSF12A SDC4
CIDEB HOXB5 FA2H CEBPD AVPI1 LMTK1 PC ACTN3 INPP4A CRYL1 ARL1 PLAUR TIMP1 LRP12 PIK3CB PLAAT3 ADGRA3 STK3 CAPN2 MNS1 MSRB2 RHOB GPHN SPAG1 OR7A10
WSB2 CHMP3 EXT2 CD63 NECTIN2 PTTG1IP ADGRE5 MTMR11 TPM1 FAM20B CTSV GFPT1 AKR1C1 RYK SMTN ACTR1B RAB15 TP53AIP1 LMAN2L RAB2A SNRPC GNPDA1 ITM2C COQ7 GOLGA2
INPPL1 VWA5A KDELR2 DNMT3A RPN2 PCOLCE2 PDGFC TBC1D8 PHLDA1 KLF7 KCNB1 SEPTIN11 SIRAL2 SEPTIN8 SPR
